Organism: Homo sapiens
Source: miEAA, NPInter precursor

microRNAs (2):
hsa-mir-6807, hsa-mir-222

microRNA set: FAM126B
